Gene list: Lung-capillary endothelial cell
Species: Homo sapiens
Database: Harmonizome dataset Tabula Sapiens Gene-Cell Associations
Description: capillary endothelial cell from lung associated with CL_0002144 (Tabula Sapiens)
Set type: cell type
Association: gene-cell type associations by differential expression of gene across cell types
Measurement: gene expression by RNA-seq

Genes (100):
SLC6A4, ADRB1, FCN3, VIPR1, HTR3C, LTK, CD274, TMEM100, EPAS1, SOST, HYAL2, PPARGC1B, HECW2, CA4, CASKIN2, PCDH17, CD109, FOXF1, PIK3R3, TOX2, GBP4, LRRC32, SLCO4A1, SLCO2A1, FUT1,
GPIHBP1, PODXL, RXFP1, PRKCE, CLDN5, CLIC5, EGFL7, CALCRL, GNA14, SH2D3C, DOCK9, PON2, FAM107A, F8, S100A3, ACVRL1, GIMAP5, ST8SIA6, IFI27, SMAD6, PECAM1, NMUR1, DISP1, ZNF765, HEY1,
TMEM204, TSPAN7, RGCC, MT1M, B3GALNT1, CDH5, PCDH12, ARHGEF10, SEMA6A, NHERF2, PPEF1, SHROOM4, TEK, SOX7, THSD1, BMPR2, NOSTRIN, S1PR1, PTPRB, THBD, NXF3, JAM2, SYN3, SSTR1, WNT2B,
RAMP2, MIER2, STOM, NOTCH4, LDB2, IFNGR1, RASIP1, GPR146, EXOC3L1, SEC14L1, KANK3, GALNT18, GIMAP6, ROBO4, PTPRM, GIMAP8, NEDD9, HLA-E, IL33R, TMEM44, DACH1, ICAM2, CTTNBP2NL, CLEC14A, ESAM
